Organism: Homo sapiens
Source: miEAA, NPInter mature

microRNAs (20):
hsa-miR-543 hsa-miR-193b-3p hsa-miR-377-3p hsa-miR-767-3p hsa-miR-3064-3p hsa-miR-29b-2-5p hsa-miR-1197 hsa-miR-181a-3p hsa-miR-4262 hsa-miR-200c-3p hsa-miR-29c-3p hsa-miR-181c-3p hsa-miR-200b-5p hsa-miR-181d-5p hsa-miR-6504-3p hsa-miR-181b-5p hsa-miR-429 hsa-miR-29a-3p hsa-miR-149-3p hsa-miR-3065-3p

microRNA set: KDM5A
